Organism: Drosophila melanogaster
Source: Alliance of Genome Resources disease annotations
Evidence codes: IEA electronic annotation

Associated genes (10):
- Abd-B (Abdominal B): marker via orthology, IEA based on Hoxa11 (Rno), Hoxc10 (Rno), Hoxd10 (Rno), Hoxd11 (Rno)
- AdamTS-A (ADAM metallopeptidase with thrombospondin type 1 motif A): implicated via orthology, IEA based on adamts9 (Dre)
- btl (breathless): implicated via orthology, IEA based on Fgfr3 (Mmu)
- Elp1 (Elongator complex protein 1): implicated via orthology, IEA based on ELP1 (Hsa)
- Hml (Hemolectin): implicated via orthology, IEA based on sspo (Dre)
- htl (heartless): implicated via orthology, IEA based on Fgfr3 (Mmu)
- otk (off-track): implicated via orthology, IEA based on ptk7a (Dre)
- spri (sprint): implicated via orthology, IEA based on RIN2 (Hsa)
- Trhn (Tryptophan hydroxylase neuronal): implicated via orthology, IEA based on TPH1 (Hsa)
- yki (yorkie): implicated via orthology, IEA based on wwtr1 (Dre), yap1 (Dre)

Further genes annotated to more specific terms (27):
- CG13793 (uncharacterized protein)
- CG1698 (uncharacterized protein)
- CG4733 (uncharacterized protein)
- CG6659 (uncharacterized protein)
- cher (cheerio)
- cos (costa)
- csul (capsuleen)
- csw (corkscrew)
- Dhc98D (Dynein heavy chain at 89D)
- dtr (defective transmitter release)
- Fkbp14 (FK506-binding protein 14)
- foi (fear-of-intimacy)
- GlyT (Glycine transporter)
- gsb (gooseberry)
- gsb-n (gooseberry-neuro)
- iav (inactive)
- kat80 (katanin 80)
- Ktch (Ketchup)
- Mayo (mayo)
- Mhc (Myosin heavy chain)
- nan (nanchung)
- prd (paired)
- run (runt)
- RunxA (Runt related A)
- RunxB (Runt related B)
- S1P (Site-1 protease)
- Zmynd10 (Zinc finger MYND-type containing 10)

Disease: scoliosis
A bone structure disease characterized by an appreciable lateral deviation in the normally straight vertical line of the spine.
Identifier: DOID:0060249
Synonyms: scolioses
Parent terms: is a bone structure disease; is a Spinal Curvatures
Child terms with annotated genes: idiopathic scoliosis (21); congenital myopathy 19 (3); spondylocarpotarsal synostosis syndrome (2); parastremmatic dwarfism (2); Kyphoscoliosis (1)
